Gene set: Tretoquinol
Species: Homo sapiens
Database: Enrichr library IDG Drug Targets 2022
Set type: protein targets of a drug or compound
Resource: https://drugcentral.org/

Genes (15):
- DRD3 (dopamine receptor D3)
- ADRA1B (adrenoceptor alpha 1B)
- ADRA2B (adrenoceptor alpha 2B)
- DRD1 (dopamine receptor D1)
- ADRB3 (adrenoceptor beta 3)
- DRD5 (dopamine receptor D5)
- DRD2 (dopamine receptor D2)
- ADRB2 (adrenoceptor beta 2)
- TBXA2R (thromboxane A2 receptor)
- DRD4 (dopamine receptor D4)
- ADRB1 (adrenoceptor beta 1)
- ADRA2A (adrenoceptor alpha 2A)
- ADRA1A (adrenoceptor alpha 1A)
- ADRA1D (adrenoceptor alpha 1D)
- ADRA2C (adrenoceptor alpha 2C)
